histone H2AK15 ubiquitin ligase activity
Rattus norvegicus, Gene Ontology annotations

Catalysis of the transfer of a ubiquitin molecule to histone 2A at the lysine-15 residue.

Identifier: GO:0140858
Synonyms: histone ubiquitin ligase activity (H2A-K15 specific)
Parent terms: is a histone H2A ubiquitin ligase activity
Aspect: molecular function
Evidence codes: ISO sequence orthology

Genes annotated directly (1):
- Rnf168 (ring finger protein 168): enables, ISO
